GO term: oxidoreductase activity, acting on metal ions
Species: Macaca mulatta
Database: Gene Ontology annotations
Description: Catalysis of an oxidation-reduction in which the oxidation state of metal ion is altered.
Identifier: GO:0016722
Parent terms: is a oxidoreductase activity
Child terms with annotated genes: oxidoreductase activity, acting on metal ions, NAD or NADP as acceptor (5); oxidoreductase activity, acting on metal ions, oxygen as acceptor (8); transmembrane ascorbate ferrireductase activity (4)
Aspect: molecular function
Evidence codes: IBA biological aspect of ancestor; IEA electronic annotation

Genes annotated directly (3):
- CP (ceruloplasmin): enables, IEA
- CYBRD1 (cytochrome b reductase 1): enables, IEA
- FRRS1 (ferric chelate reductase 1): enables, IBA

Further genes annotated to more specific terms (15):
STEAP2, CYB561D2, FXN, MTRR, HEPHL1, FTH1, STEAP3, STEAP4, CYB561D1, HEPH, FTHL17, LOC707011, CYB561A3, MMACHC, FTMT
